iModulon: Singlet-12 iModulon
Species: Pseudomonas aeruginosa PAO1
Database: iModulonDB, dataset precise411
Category: Singlet
Method: independent component analysis of an RNA expression compendium
Expression variance explained: 0.05%

Member genes:
- PA2785: hypothetical protein [Transcription]
